# ERBB signaling pathway

Organism: Homo sapiens
Source: miEAA, miRPathDB GO Biological process mature

microRNAs (21):
hsa-miR-34a-5p, hsa-miR-124-3p, hsa-miR-21-5p, hsa-miR-200a-3p, hsa-miR-574-3p, hsa-miR-27a-5p, hsa-miR-301a-5p, hsa-miR-133b, hsa-miR-155-3p, hsa-miR-22-3p, hsa-miR-324-3p, hsa-miR-451a, hsa-miR-200b-3p, hsa-miR-155-5p, hsa-miR-200c-3p, hsa-miR-429, hsa-miR-376c-3p, hsa-miR-23a-3p, hsa-miR-33a-5p, hsa-miR-133a-3p, hsa-miR-422a
